2022-03-11 00:00:00
Homo sapiens, miEAA, miRTarBase mature

microRNAs (2):
- hsa-miR-124-3p
- hsa-miR-335-5p
